GO term: N-glycan processing
Species: Drosophila melanogaster
Database: Gene Ontology annotations
Description: The conversion of N-linked glycan (N = nitrogen) structures from the initially transferred oligosaccharide to a mature form, by the actions of glycosidases and glycosyltransferases. The early processing steps are conserved and play roles in glycoprotein folding and trafficking.
Identifier: GO:0006491
Synonyms: N-linked glycoprotein maturation
Parent terms: is a glycoprotein biosynthetic process; part of protein N-linked glycosylation
Child terms with annotated genes: Golgi apparatus N-glycan diversification (8); endoplasmic reticulum N-glycan trimming (2); Golgi apparatus N-glycan mannose trimming (5)
Aspect: biological process
Evidence codes: IBA biological aspect of ancestor; IDA direct assay; IEA electronic annotation; IMP mutant phenotype; ISS sequence or structural similarity

Genes annotated directly (14):
- beta4GalT7 (beta-4-galactosyltransferase 7): involved in, IDA PMID:21501638
- CG12715 (uncharacterized protein): involved in, ISS
- CG12910 (uncharacterized protein): involved in, ISS PMID:19858195
- CG3655 (uncharacterized protein): involved in, ISS PMID:19858195
- CG9395 (uncharacterized protein): involved in, ISS
- fdl (fused lobes): involved in, IMP PMID:16339150; IDA PMID:21501638; IBA
- GalT1 (beta1,3-galactosyltransferase 1): involved in, IDA PMID:25940448
- GCS2alpha (Glucosidase 2 alpha subunit): involved in, ISS; IBA
- GCS2beta (Glucosidase 2 beta subunit): involved in, ISS; IBA
- Hexo1 (Hexosaminidase 1): involved in, IMP PMID:24785692; IBA
- Mgat1 (Mannosyl (alpha-1,3-)-glycoprotein beta-1,2-N-acetylglucosaminyltransferase): involved in, IDA PMID:15271988
- Mgat2 (Mannosyl (alpha-1,6-)-glycoprotein beta-1,2-N-acetylglucosaminyltransferase): involved in, IDA PMID:15271988
- ninaA (neither inactivation nor afterpotential A): involved in, IMP PMID:24785692
- SiaT (Sialyltransferase): involved in, IDA PMID:14612445

Genes annotated directly: involved in, IBA (4):
alpha-Man-IIb, alpha-Man-IIa, ENGase, Hexo2

Genes annotated directly: involved in, IEA (5):
- FucT6 (alpha1,6-fucosyltransferase)
- FucTA (alpha1,3-fucosyltransferase A)
- FucTB (alpha1,3-fucosyltransferase B)
- FucTC (alpha1,3-fucosyltransferase C)
- FucTD (alpha1,3-fucosyltransferase D)

Further genes annotated to more specific terms (6):
GlcAT-S, alpha-Man-Ib, GlcAT-P, alpha-Man-Ia, GCS1, beta4GalNAcTA
